small ribosomal subunit rRNA binding
Homo sapiens, Gene Ontology annotations

Binding to small ribosomal subunit RNA (SSU rRNA), a constituent of the small ribosomal subunit. In S. cerevisiae, this is the 18S rRNA.

Identifier: GO:0070181
Synonyms: 18S rRNA binding; SSU rRNA binding
Parent terms: is a rRNA binding
Aspect: molecular function
Evidence codes: IBA biological aspect of ancestor; IDA direct assay

Genes annotated directly (3):
- MAP3K20 (mitogen-activated protein kinase kinase kinase 20): enables, IDA PMID:32289254
- RPS3 (ribosomal protein S3): enables, IDA PMID:18610840
- CIRBP (cold inducible RNA binding protein): enables, IDA PMID:11574538

Genes annotated directly: enables, IBA (4):
MRPS18A MRPS18C MRPS6 UTP23
